Set: Human adenovirus 6 minor capsid protein precursor pVI (gene: L3)
Species: Homo sapiens
Database: Enrichr library Virus-Host PPI P-HIPSTer 2020
Set type: human proteins that interact, or are predicted to interact, with a virus or viral protein
Resource: http://phipster.org/

Genes (19):
UBC, YWHAG, APP, YWHAQ, STAT1, MDM2, YWHAE, YWHAH, CTNNB1, BAG3, ATM, SFN, BRCA1, YWHAB, GRB2, SRC, STAT3, YWHAZ, UBD
